Organism: Dictyostelium discoideum
Source: Gene Ontology annotations
Aspect: biological process
Evidence codes: IBA biological aspect of ancestor; IEA electronic annotation; ISS sequence or structural similarity

Genes annotated directly (7):
- DDB_G0268042 (hypothetical protein): involved in, IBA
- bcs1lB (mitochondrial ATPase): acts upstream of or within, ISS
- psmG1: involved in, IBA
- DDB_G0278063 (peptidase S16, Lon protease family protein): involved in, IEA
- DDB_G0292818 (Zim17-type zinc finger-containing protein): involved in, IBA
- DDB_G0277307 (peptidase S16, Lon protease family protein): involved in, IEA
- bcs1lA (mitochondrial ATPase): acts upstream of or within, ISS

GO term: chaperone-mediated protein complex assembly
The aggregation, arrangement and bonding together of a set of components to form a protein complex, mediated by chaperone molecules that do not form part of the finished complex.
Identifier: GO:0051131
Synonyms: cellular chaperone-mediated protein complex assembly; protein complex assembly, multichaperone pathway
Parent terms: is a protein-containing complex assembly
